Weaver Syndrome
Homo sapiens, Harmonizome dataset DisGeNET Gene-Disease Associations

OMIM mapping confirmed by DO. [LS]. (Human Disease Ontology, DOID_14731)

Link: https://www.disgenet.org/browser/0/1/0/C0265210
Set type: disease
Association: gene-disease associations curated from genetic association studies
Measurement: genetic association by data aggregation from genome-wide association and other genetic association studies

Genes (8):
EZH2, SUZ12, DCAF17, NSD1, NRCAM, PIK3CA, KMT2A, EED
